# ZNF532 (zinc finger protein 532)

Organism: Homo sapiens
Source: ChEA3 tissue library, cervix
Content: genes co-expressed with the factor in samples of this tissue

Co-expressed genes (300):
LOXL1, NYNRIN, DIP2C, CYP7B1, BGN, COL8A2, GSN, PDGFRB, MXRA5, DPYSL3, TSPAN9, ISLR, ESR1, NFATC4, SULF1, COL1A1, THY1, THBS2, LAYN, AEBP1, ARHGAP31, CADPS2, MICAL1, DTX3, TRIB2,
TAGLN, LTBP2, MAP1B, FLNC, COL6A1, NFIX, KDR, MYO1D, COL6A2, MAGEL2, MFGE8, RPS6KA2, APBB1, SCN5A, GPRASP2, KIAA1755, CTTNBP2, BACE1, ZNF704, CYS1, HPSE2, ANKRD35, PNMA8B, PTK7, MDK,
SSC5D, PCDHGA4, PDZRN3, ZDHHC1, FNDC1, BMPR2, DCHS1, TENM4, NIPAL2, PRR16, PCDHGB2, RNF144A, FMOD, ADAM33, MAF, MRC2, NREP, FRZB, LRFN5, MEGF10, VCAM1, NRP2, PTPN13, EMILIN1, MAPK10,
PLPP4, GRIA3, SGCD, PTPN21, NR2F2, SERPING1, COL6A3, JCAD, HYDIN2, IRS1, SLC7A8, NDN, XG, MXRA5Y, TPST1, PCDHB5, C1QTNF5, RASL12, PCDHGA3, VIM, LRP1, ITM2C, CLIP2, TNFSF12, SFRP1,
AXIN2, CLIC4, MMP16, COL14A1, TSHZ3, ADAMTS7, GNA14, ZCCHC24, HHIPL1, CPXM1, ECM1, MYLK, RSPO1, SNAP91, PTGFR, PCDHGA2, FZD1, ACSS3, WIPF1, NFASC, C1QTNF7, GPRASP1, AMOT, TP53INP1, EPHB6,
KANK2, PBXIP1, RBM24, ATP8B2, PCDHGB4, RP11-578F21.10, SH3PXD2B, METTL24, MAP1A, LRIG1, FOXO1, SPON2, TMEM132D, POSTN, ETV1, SGIP1, SETBP1, CNRIP1, CORO2B, SNCAIP, DACT1, SEMA3C, C1R, FNDC4, EPS8,
IL33, FAP, PCDHGB3, BOC, C12orf75, PARVA, SLC2A12, SFRP4, ITPKB, KCNT2, TRHDE, AASS, TMEM204, OLFML3, COL16A1, PALLD, ABCA9, ADAMTS2, SERPINF1, ST8SIA2, DKK3, SASH1, CTSO, MOXD1, MMP14,
CSDC2, HEPH, MXRA8, SELENOP, PCDHGA11, C1orf21, EVA1B, CCDC80, STON1, ADGRL4, PRUNE2, PTGDR, MAP6, ZNF454, PCDHGB7, DPP4, CDH13, DCAF12L2, FIBIN, ZNF521, NEFM, HFM1, ZNF135, MGP, PKIG,
PLEKHH2, PLEKHA4, SRPX2, TIMP2, CSRNP3, LUM, CALD1, LRRN1, HMCN1, ZMAT4, IGDCC4, HIC1, ALDH1A2, CTHRC1, MIMS2, TAFA5, IL6ST, TRPA1, RET, COL1A2, PCDHGA12, C6orf89, ZNF502, BRINP1, EFEMP2,
TMEM35A, NLGN1, TMEM200A, ZEB1, TMEM252, PDGFC, AKAP19, PLXDC2, PCDHB4, LPAR1, TEK, ADGRL2, SALL1, DCN, EYA2, PCDHA6, KCND2, TMSB15A, WBP1L, MFAP4, CTSK, MAGEH1, ABCA6, SPOCK1, TRO,
PTN, MMP2, RAB9B, PAMR1, SOD3, DOK5, TCF4, CLIP4, COL24A1, TSPYL5, CCDC178, CDO1, PCDHB3, ASAP3, GPNMB, RGL1, FAM162B, MFAP5, GREM1, ADAMTS12, LRRC17, MEIS1, CFH, LBH, PKD2,
GAS6, TCEAL2, AGTR1, MTCL3, NRP1, BEND6, C1S, SPATA18, LRCH2, LL0XNC01-240C2.1, SNX18, CYBRD1, CCL11, DACH1, KIF3C, GAS2, DIXDC1, TMEM215, USP9YP21, HSPB2-C11orf52, EBF4, COL21A1, ANGPTL2, CLIP3, DDAH2
